Organism: Saccharomyces cerevisiae S288C
Source: Gene Ontology annotations
Aspect: biological process
Evidence codes: IDA direct assay; IMP mutant phenotype

Genes annotated directly (1):
- HPM1 (protein-histidine N-methyltransferase): involved in, IMP (has input RPL3) PMID:20864530; IDA PMID:24865971

GO term: peptidyl-histidine methylation, to form tele-methylhistidine
The methylation of peptidyl-L-histidine to form peptidyl-L-1'-methyl-L-histidine (otherwise known as tau-methylhistidine, tele-methylhistidine).
Identifier: GO:0042038
Synonyms: peptidyl-histidine tele-methylation
Parent terms: is a peptidyl-histidine methylation
